Organism: Homo sapiens
Source: MSigDB 2026.2.Hs, Human Phenotype Ontology

Members (174):
MYF6 SYNE1 CCNF MT-ATP6 FBXO38 MUSK AKT1 FGD4 OPTN HSPB8 GMPPB BAP1 DNM2 IGHMBP2 COL25A1 TRPV4 POU3F4 MPZ NDC1 SPG7 SGCG LMNA ATXN2 CFAP410 VCP
FARS2 REEP1 GDAP1 CHRNA1 BSCL2 NUP54 GYG1 GLT8D1 SPART TAF15 POMT1 KLC4 PDXK TIA1 LDB3 RILPL1 TRAF7 PRPH PIK3CA ARHGAP19 CHMP2B SMCHD1 KIF5A SOD1 SYNE2
VAPB FLNC FUS UNC13A BAG3 DYSF KY MT-CO1 SQSTM1 HARS1 SBF1 CRPPA SMARCE1 DCTN1 CYP7B1 TARDBP TREM2 LAMA2 MTMR14 NEFH CCND1 MATR3 ERGIC1 DDHD2 ANG
ABCD3 SLC12A6 MTRFR ERBB4 MLIP TFG RAB3A LPIN1 CPOX HMGCR CHCHD10 ZFYVE26 DUX4L1 HSPB3 CACNA1A OBSCN BIN1 FRG1 NUTM2B-AS1 ACTA1 GNB4 TMEM43 SMPX NEFL DNMT3B
TBK1 PIEZO2 SORD FHL1 TCAP SMARCB1 HMBS INPP4A ADSS1 MFN2 SBF2 PRRT2 ANO5 LIPE FBLN5 ERLIN2 JAG2 MT-CO3 ATP1A2 NOTCH2NLC EMD DST JPH1 SUFU SPTAN1
COQ7 HNRNPA1 FIG4 CADM3 GARS1 RYR1 SCYL2 SEPTIN9 RTN2 SPTLC2 TNR ANXA11 VHL SCN1A NDRG1 GALC SH3TC2 ADAR PDGFB PPOX JAG1 WARS1 VWA1 DAO SNUPN
PLOD1 HK1 TUBA4A MORC2 TTN GLE1 SMO YARS1 EGR2 COX18 TERT NF2 UBQLN2 DUX4 NUP62 SPG11 GIPC1 PFN1 NEK1 B4GALNT1 CFL2 HEXB MME LRP12

Gene list: HP_UPPER_LIMB_MUSCLE_WEAKNESS
Upper limb muscle weakness. Weakness of the muscles of the arms. [https://orcid.org/0000-0002-0736-9199]
Exact source: HP:0003484
